Organism: Pseudomonas aeruginosa PAO1
Source: Gene Ontology annotations
Aspect: molecular function
Evidence codes: IEA electronic annotation

Genes annotated directly (3):
- PA0492 (hypothetical protein): enables, IEA
- PA2112 (hypothetical protein): enables, IEA
- PA4511 (hypothetical protein): enables, IEA

GO term: 5-oxoprolinase (ATP-hydrolyzing) activity
Catalysis of the reaction: 5-oxo-L-proline + ATP + 2 H2O = L-glutamate + ADP + 2 H+ + phosphate.
Identifier: GO:0017168
Parent terms: is a hydrolase activity, acting on carbon-nitrogen (but not peptide) bonds, in cyclic amides
